Gene set: Larval_brain
Species: Homo sapiens
Database: Enrichr library Jensen TISSUES
Set type: genes or proteins expressed in a tissue or cell type
Resource: http://tissues.jensenlab.org/

Genes (9):
- GRINA (glutamate ionotropic receptor NMDA type subunit associated protein 1)
- HSBP1 (heat shock factor binding protein 1)
- LIN54 (lin-54 DREAM MuvB core complex component)
- NAB1 (NGFI-A binding protein 1)
- NEDD1 (NEDD1 gamma-tubulin ring complex targeting factor)
- ORC2 (origin recognition complex subunit 2)
- SPC24 (SPC24 component of NDC80 kinetochore complex)
- TMLHE (trimethyllysine hydroxylase, epsilon)
- VBP1 (VHL binding protein 1)
